Organism: Rattus norvegicus
Source: DrugCentral

Targets (9):
- Htr1a (5-hydroxytryptamine receptor 1A): pIC50 7.27; gpcr
- Htr2c (5-hydroxytryptamine receptor 2C): pKi 8.28; gpcr
- Htr2a (5-hydroxytryptamine receptor 2A): pKi 8.8; gpcr
- Htr5a (5-hydroxytryptamine receptor 5A): antagonist; pKi 6.7; gpcr
- Htr2b (5-hydroxytryptamine receptor 2B): pKi 8.28; gpcr
- Htr1b (5-hydroxytryptamine receptor 1B): pKi 6.967; gpcr
- Htr7 (5-hydroxytryptamine receptor 7): pKi 7.9; gpcr
- Htr6 (5-hydroxytryptamine receptor 6): antagonist; pKi 6.6; gpcr
- Htr1f (5-hydroxytryptamine receptor 1F): antagonist; pIC50 7.8; gpcr

Compound: methysergide
